Phf5a (PHD finger protein 5A) (part 2 of 3)
Mus musculus, TFLink, small- and large-scale evidence

Targets, continued:
Gjb6, Gjc1, Gjc2, Gjd3, Gje1, Gk5, Gkap1, Glb1l, Glcci1, Gldn, Gle1, Glg1, Gli2, Glis1, Glis3, Glmn, Glmp, Glod4, Glp1r, Glp2r, Glrb, Glrx2, Gls, Gls2, Gltp,
Glyr1, Gm10190, Gm10198, Gm10306, Gm10382, Gm10401, Gm10447, Gm10577, Gm10644, Gm10645, Gm10663, Gm10684, Gm10699, Gm10715, Gm10717, Gm10718, Gm10719, Gm10720, Gm10722, Gm10762, Gm10775, Gm10800, Gm10961, Gm11034, Gm1110,
Gm11168, Gm11175, Gm1123, Gm11444, Gm11627, Gm11733, Gm12258, Gm12830, Gm13090, Gm13274, Gm13283, Gm13889, Gm14137, Gm14393, Gm15294, Gm15517, Gm15557, Gm17482, Gm17535, Gm17651, Gm20431, Gm20441, Gm20517, Gm20532, Gm20661,
Gm20671, Gm20696, Gm21738, Gm21834, Gm21886, Gm21958, Gm21961, Gm21974, Gm21981, Gm21983, Gm21985, Gm21992, Gm2381, Gm26602, Gm26938, Gm27029, Gm28041, Gm28042, Gm28051, Gm28053, Gm28305, Gm28374, Gm28778, Gm29394, Gm29427,
Gm29609, Gm3086, Gm3336, Gm3625, Gm37389, Gm4131, Gm42421, Gm42669, Gm42878, Gm43552, Gm4707, Gm4779, Gm49486, Gm5084, Gm5089, Gm5105, Gm5134, Gm5142, Gm525, Gm527, Gm5444, Gm5468, Gm5475, Gm57858, Gm6133,
Gm6658, Gm6871, Gm7008, Gm8113, Gm8257, Gm973, Gm9776, Gm9925, Gm9945, Gm9955, Gm9958, Gm9978, Gmds, Gmeb2, Gmfg, Gml, Gml2, Gmppa, Gmppb, Gna11, Gna12, Gna15, Gnai1, Gnai2, Gnai3,
Gnao1, Gnaq, Gnas, Gnat1, Gnaz, Gnb1, Gnb1l, Gnb2, Gnb3, Gnb4, Gne, Gng10, Gng13, Gng14, Gng3, Gng4, Gng7, Gng8, Gnl1, Gnl2, Gnl3, Gnpat, Gnpda2, Gnpnat1, Gnptab,
Gnptg, Golga1, Golga2, Golga4, Golga5, Golga7b, Golgb1, Golim4, Golm1, Golm2, Golph3l, Golt1b, Gon7, Gopc, Gorasp1, Gorasp2, Gosr2, Gp1bb, Gpalpp1, Gpam, Gpank1, Gpatch11, Gpatch2, Gpatch3, Gpbar1,
Gpbp1, Gpbp1l1, Gpc1, Gpc3, Gpcpd1, Gpd1, Gpd2, Gphn, Gphr, Gpi1, Gpkow, Gpn3, Gpr101, Gpr107, Gpr12, Gpr132, Gpr135, Gpr137, Gpr146, Gpr153, Gpr155, Gpr156, Gpr157, Gpr15lg, Gpr160,
Gpr17, Gpr176, Gpr183, Gpr27, Gpr3, Gpr35, Gpr45, Gpr62, Gpr68, Gpr84, Gpr85, Gpr88, Gprc5a, Gprc5c, Gprin3, Gps1, Gps2, Gpsm1, Gpsm2, Gpt2, Gpx1, Gpx4, Gpx7, Gramd1a, Gramd1b,
Gramd2a, Gramd2b, Gramd4, Grb10, Grb2, Grcc10, Greb1, Greb1l, Grem1, Grhl2, Gria2, Grid2, Grid2ip, Grifin, Grik3, Grik4, Grin2b, Grina, Grip1, Grip2, Grk2, Grk4, Grk5, Grm1, Grm2,
Grm4, Grm6, Grn, Grp, Grpel2, Grsf1, Grtp1, Gsap, Gsc2, Gsdma, Gsdmc4, Gsdmd, Gse1, Gsg1, Gsg1l, Gsg1l2, Gsk3b, Gskip, Gsn, Gss, Gstcd, Gstk1, Gstm1, Gstm5, Gstm6,
Gsto2, Gstp3, Gstt1, Gstt2, Gstt3, Gstz1, Gtf2a2, Gtf2f1, Gtf2f2, Gtf2h1, Gtf2h2, Gtf2h3, Gtf2h4, Gtf2h5, Gtf2i, Gtf2ird2, Gtf3c2, Gtf3c5, Gtf3c6, Gtpbp10, Gtpbp2, Gtpbp3, Gtpbp6, Gtpbp8, Gtse1,
Gtsf1, Gucy1a1, Gucy1b2, Guf1, Guk1, Gulp1, Gusb, Gxylt1, Gykl1, H13, H1f0, H1f10, H1f7, H1f9, H2-Ab1, H2-K1, H2-Q1, H2-Q6, H2-T23, H2-T24, H2-T3, H2ab2, H2ac11, H2ac13, H2ac22,
H2ac23, H2ac4, H2ac6, H2ac7, H2ac8, H2ax, H2az1, H2bc1, H2bc18, H2bc4, H2bc7, H3-3a, H60b, Haao, Hace1, Hadha, Hagh, Hamp, Hamp2, Hand1, Hand2, Hap1, Hapln2, Harbi1, Hars1,
Hars2, Has2, Has3, Haus5, Haus8, Hbp1, Hbq1b, Hcfc1r1, Hcfc2, Hck, Hcn4, Hcrtr1, Hcrtr2, Hdac1, Hdac10, Hdac4, Hdac7, Hddc2, Hdgf, Hdgfl1, Hdhd2, Hdhd5, Hdlbp, Heatr3, Heatr6,
Hebp1, Hectd1, Hectd2, Hectd4, Hecw2, Heg1, Helq, Helz, Helz2, Hemk2, Henmt1, Herc3, Herpud1, Hes6, Hey2, Heyl, Hfe, Hgd, Hgf, Hgfac, Hgs, Hhat, Hhipl2, Hibch, Hic1,
Hid1, Hif1an, Hif3a, Higd1b, Hikeshi, Hint2, Hip1, Hipk1, Hipk2, Hipk3, Hipk4, Hira, Hirip3, Hist1h2ap, Hivep1, Hivep2, Hivep3, Hjurp, Hk1, Hlf, Hlx, Hmces, Hmcn1, Hmcn2, Hmg20a,
Hmg20b, Hmga1, Hmga2, Hmgb1, Hmgb2, Hmgb3, Hmgcl, Hmgcll1, Hmgcr, Hmgcs2, Hmgn1, Hmgn2, Hmmr, Hmox1, Hmx1, Hmx3, Hnf1a, Hnf1b, Hnf4a, Hnrnpa0, Hnrnpa2b1, Hnrnpdl, Hnrnpf, Hnrnph1, Hnrnpk,
Hnrnpl, Hnrnpll, Hnrnpm, Hnrnpr, Hnrnpu, Homer3, Hook3, Hormad1, Hoxa1, Hoxa10, Hoxa11, Hoxa7, Hoxb13, Hoxb3, Hoxb6, Hoxc5, Hoxc6, Hoxd1, Hoxd12, Hoxd13, Hoxd4, Hoxd8, Hoxd9, Hp1bp3, Hpca,
Hpcal1, Hpcal4, Hpdl, Hpgd, Hpn, Hps1, Hps3, Hps4, Hps5, Hps6, Hr, Hrc, Hrh2, Hrh3, Hrk, Hrob, Hs2st1, Hs3st1, Hs3st2, Hs3st5, Hs6st2, Hscb, Hsd17b14, Hsd17b4, Hsd3b7,
Hsf2, Hsf4, Hsf5, Hsp90ab1, Hspa12a, Hspa12b, Hspa14, Hspa4l, Hspa5, Hspa8, Hspb2, Hspb6, Hspd1, Hspe1, Htr1b, Htr1d, Htr2b, Htr3a, Htr5a, Htra1, Htra3, Htra4, Hus1, Hus1b, Huwe1,
Hvcn1, Hyal2, Hyal3, Hyal5, Hyou1, Hypk, I0C0044D17Rik, Iah1, Iars1, Iba57, Ibsp, Ica1, Ica1l, Icam5, Ice2, Id1, Id3, Ide, Idh1, Idh2, Idnk, Ido2, Ier3ip1, Iffo1, Ifi27,
Ifi27l2a, Ifitm3, Ifna13, Ifna2, Ifnar2, Ifngr2, Ifrd1, Ift122, Ift172, Ift25, Ift46, Ift54, Ift70b, Ift80, Ift81, Ift88, Igf1, Igf1r, Igf2, Igf2bp2, Igf2r, Igfbp4, Igfbp5, Igfbp7, Ighv1-12,
Ighv1-67, Igkv3-4, Igkv8-21, Igll1, Igsf3, Igsf8, Igsf9, Ikbip, Ikbkb, Ikbke, Ikzf3, Ikzf4, Ikzf5, Il10rb, Il11, Il11ra1, Il12rb2, Il13ra2, Il15ra, Il16, Il17b, Il17c, Il17d, Il18r1, Il1r1,
Il1r2, Il20ra, Il22, Il23a, Il23r, Il25, Il27ra, Il3, Il31, Il3ra, Il4i1, Il5, Il6, Il6st, Il7, Ildr2, Ilk, Ilrun, Immt, Imp4, Impa1, Impdh1, Impdh2, Inafm2, Inava,
Inca1, Ing1, Ing2, Ing5, Inhca, Inip, Ino80, Ino80b, Inpp1, Inpp4a, Inpp5a, Inpp5d, Inpp5e, Inpp5f, Ins2, Insc, Insl3, Insm2, Insrr, Insyn1, Insyn2b, Ints1, Ints10, Ints12, Ints2,
Ints6, Ints7, Invs, Ip6k1, Ip6k2, Ip6k3, Ipmk, Ipo13, Ipo4, Ipo5, Ipo7, Ipo8, Ipo9, Ippk, Iqank1, Iqce, Iqcf3, Iqcg, Iqck, Iqgap2, Iqsec1, Iqsec3, Irag1, Irag2, Irak2,
Irf1, Irf3, Irf6, Irf8, Irf9, Irgc, Irs1, Irs2, Irx1, Irx2, Irx5, Irx6, Iscu, Isg15, Isg20, Isl1, Isl2, Islr, Islr2, Ism2, Isoc2b, Isx, Itch, Itfg1, Itga10,
Itga2b, Itga6, Itga8, Itga9, Itgae, Itgav, Itgb1, Itgb1bp1, Itgb2, Itgb3, Itgb3bp, Itgb4, Itgb5, Itih1, Itih2, Itih3, Itih4, Itln1, Itm2b, Itm2c, Itpa, Itpr3, Itprid2, Itsn1, Itsn2,
Ivd, Ivns1abp, Izumo1, Izumo4, Jade1, Jak1, Jak2, Jakmip1, Jam2, Jarid2, Jazf1, Jdp2, Jkamp, Jmjd1c, Jmjd6, Josd1, Josd2, Jph3, Jph4, Jup, Kalrn, Kank1, Kank4, Kansl1, Kansl1l,
Kansl2, Kat14, Kat2a, Kat6a, Kat6b, Kat8, Katnal1, Katnip, Kazald1, Kazn, Kbtbd11, Kbtbd13, Kbtbd2, Kbtbd3, Kbtbd6, Kbtbd7, Kcmf1, Kcna2, Kcna3, Kcna6, Kcnab1, Kcnab2, Kcnab3, Kcnb1, Kcnb2,
Kcnc1, Kcnc4, Kcnd2, Kcnd3, Kcne1, Kcng3, Kcng4, Kcnh1, Kcnh3, Kcnh4, Kcnh5, Kcnh6, Kcnip2, Kcnip3, Kcnip4, Kcnj11, Kcnj12, Kcnj15, Kcnj2, Kcnj3, Kcnj5, Kcnj8, Kcnj9, Kcnk1, Kcnk12,
Kcnk13, Kcnk15, Kcnk18, Kcnk2, Kcnk6, Kcnk9, Kcnma1, Kcnmb3, Kcnn2, Kcnq1, Kcnq2, Kcnq3, Kcnq5, Kcns1, Kcns3, Kcnt1, Kcnu1, Kcp, Kctd10, Kctd11, Kctd13, Kctd15, Kctd17, Kctd18, Kctd19,
Kctd2, Kctd20, Kctd6, Kctd9, Kdm1a, Kdm1b, Kdm2b, Kdm3a, Kdm4a, Kdm4b, Kdm4d, Kdm5a, Kdm6b, Kdm7a, Keap1, Khdc4, Khdrbs1, Khk, Kiaa0100, Kiaa0895, Kiaa1522, Kif12, Kif13a, Kif14, Kif15,
Kif17, Kif19a, Kif1a, Kif1b, Kif1c, Kif21b, Kif26b, Kif2a, Kif3a, Kif5b, Kif5c, Kif6, Kif7, Kifbp, Kifc1, Kifc2, Kifc3, Kifc5b, Kin, Kirrel3, Kit, Kitl, Kl, Klc1, Klc2,
Klc4, Klf13, Klf16, Klf2, Klf3, Klf4, Klhdc1, Klhdc10, Klhdc3, Klhdc4, Klhdc8a, Klhdc8b, Klhdc9, Klhl10, Klhl12, Klhl14, Klhl15, Klhl17, Klhl2, Klhl20, Klhl22, Klhl28, Klhl29, Klhl3, Klhl32,
Klhl35, Klhl40, Klhl7, Klk14, Klk1b26, Klk1b4, Klra8, Klrg2, Kmt2a, Kmt2b, Kmt2d, Kmt2e, Kmt5a, Kmt5b, Kmt5c, Kndc1, Knop1, Knstrn, Kntc1, Kpna1, Kpna2, Kpna3, Kpna6, Kpna7, Kptn,
Krabd3, Krcc1, Krit1, Krt1, Krt13, Krt16, Krt27, Krt36, Krt7, Krt72, Krt76, Krt82, Krtap1-3, Krtap10-29, Krtap10-31, Krtap10-33, Krtap21-1, Krtap28-10, Krtap31-1, Krtap4-24, Krtcap2, Krtdap, Ksr1, Ksr2, Kxd1,
Ky, Kyat1, L3hypdh, L3mbtl1, L3mbtl2, L3mbtl3, L3mbtl4, Lacc1, Lactb2, Lactbl1, Lag3, Lama2, Lama3, Lama4, Lama5, Lamb2, Lamb3, Lamc3, Lamtor1, Lamtor4, Lamtor5, Lancl1, Lancl2, Laptm4b, Laptm5,
Large1, Large2, Larp1b, Larp4, Larp4b, Lasp1, Lat, Lat2, Lats1, Lats2, Lbhd2, Lbr, Lbx1, Lcat, Lce1a1, Lck, Lclat1, Lcmt2, Lcn12, Lcn2, Lcn6, Lcorl, Ldb1, Ldb2, Ldb3,
Ldha, Ldhal6b, Ldhd, Ldlrad3, Ldlrad4, Ldlrap1, Lef1, Lekr1, Lemd1, Lenep, Leng1, Leng8, Lep, Lepr, Leprot, Letm1, Lfng, Lgals3, Lgals3bp, Lgals4, Lgals8, Lgalsl, Lgi1, Lgi2, Lgi3,
Lgi4, Lgr6, Lhcgr, Lhfpl2, Lhfpl6, Lhfpl7, Lhpp, Lhx2, Lhx3, Lhx4, Lhx6, Lias, Lif, Lifr, Lig1, Lig3, Lig4, Limk1, Limk2, Lims2, Lin28a, Lin52, Lin54, Lin9, Lingo1,
Lins1, Lipa, Lipe, Lipg, Litaf, Lix1, Llph, Lman2l, Lmbr1l, Lmbrd1, Lmbrd2, Lmf1, Lmln, Lmnb1, Lmnb2, Lmntd1, Lmo2, Lmo4, Lmo7, Lmod1, Lmtk3, Lmx1a, Lnpep, Lnpk, Lonrf2,
Loxhd1, Lpar1, Lpar3, Lpcat3, Lpcat4, Lpgat1, Lpin2, Lrat, Lratd2, Lrba, Lrch1, Lrch3, Lrch4, Lrfn1, Lrfn3, Lrif1, Lrig2, Lrit1, Lrp1, Lrp11, Lrp2, Lrp2bp, Lrp3, Lrp6, Lrp8,
Lrpprc, Lrr1, Lrrc1, Lrrc10b, Lrrc15, Lrrc2, Lrrc24, Lrrc36, Lrrc3b, Lrrc3c, Lrrc41, Lrrc42, Lrrc45, Lrrc47, Lrrc49, Lrrc52, Lrrc61, Lrrc8a, Lrrc8d, Lrrc8e, Lrrc9, Lrrfip1, Lrrfip2, Lrrk1, Lrrtm2,
Lrwd1, Lsm1, Lsm11, Lsm12, Lsm14a, Lsm2, Lsm3, Lsm5, Lsm6, Lsm7, Lsm8, Lsp1, Lss, Ltb, Ltbp1, Ltbp2, Ltbp4, Ltc4s, Ltf, Ltk, LTO1, Luc7l, Luc7l2, Lurap1, Luzp1,
Lxn, Ly6e, Ly6g6c, Ly6g6g, Ly75, Ly86, Ly96, Lyar, Lypd1, Lypd3, Lypd5, Lypd6b, Lypd8, Lypd8l, Lypla2, Lyrm4, Lyset, Lysmd2, Lysmd3, Lyve1, Lyzl4, Lztfl1, M1ap, Macf1, Maco1,
Macrod2, Macroh2a2, Mad2l1, Mad2l2, Madcam1, Madd, Maea, Mael, Maf, Maf1, Mafa, Maff, Magi1, Magi2, Magi3, Magix, Mak, Mal, Mal2, Mall, Malsu1, Mamdc4, Maml1, Maml2, Mamstr,
Man1a2, Man1b1, Man1c1, Man2a1, Man2b2, Man2c1, Manba, Manea, Maneal, Manf, Mansc1, Map1a, Map1b, Map1lc3a, Map1lc3b, Map1s, Map2, Map2k1, Map2k2, Map2k5, Map2k6, Map3k1, Map3k10, Map3k11, Map3k15,
Map3k20, Map3k4, Map3k5, Map3k6, Map4, Map4k1, Map4k2, Map4k4, Map6, Map6d1, Map7d1, Mapda, Mapk1, Mapk11, Mapk12, Mapk14, Mapk15, Mapk1ip1, Mapk4, Mapk6, Mapk7, Mapk8, Mapk8ip3, Mapk9, Mapkapk2,
Mapkapk5, Mapkbp1, Mapre3, Marchf11, Marchf2, Marchf3, Marchf5, Marchf7, Marchf8, Mark1, Mark2, Mark4, Mars1, Marveld2, Marveld3, Mas1, Maskbp3, Mast1, Mast2, Mast4, Mastl, Matk, Matn3, Matr3, Max,
Mb, Mb21d2, Mbd2, Mbd5, Mbd6, Mbnl1, Mboat1, Mboat2, Mboat7, Mbp, Mbtd1, Mbtps1, Mcc, Mccc1, Mcf2l, Mchr1, Mcm10, Mcm3, Mcm3ap, Mcm4, Mcmbp, Mcoln2, Mcph1, Mcrip2, Mctp1,
Mctp2, Mcu, Mcur1, Mdfi, Mdfic, Mdfic2, Mdga1, Mdh2, Mdk, Mdm2, Mdm4, Mdn1, Me2, Mea1, Meaf6, Mecom, Med1, Med11, Med12l, Med13, Med13l, Med15, Med20, Med25, Med28,
Med29, Med30, Med8, Med9, Mef2a, Mef2c, Mef2d, Mefv, Megf10, Megf11, Megf6, Mei1, Meikin, Meiob, Meioc, Meiosin, Meis1, Meis3, Memo1, Men1, Meox2, Mepce, Mertk, Mesd, Mest,
Met, Metap1d, Metap2, Metrn, Mettl1, Mettl15, Mettl22, Mettl23, Mettl25, Mettl27, Mettl28, Mettl6, Mettl8, Mettl9, Mex3a, Mex3c, Mex3d, Mfap1a, Mfap1b, Mfap3, Mfap4, Mfap5, Mfge8, Mfng, Mfsd1,
Mfsd11, Mfsd2a, Mgarp, Mgat1, Mgat3, Mgat4b, Mgat5b, Mgll, Mgme1, Mgmt, Mia, Mia2, Mia3, Mib1, Mib2, Mical1, Mical2, Micall1, Micos10, Micu1, Mid1, Mideas, Midn, Mien1, Mier1,
Mier2, Mier3, Mif4gd, Miga2, Miip, Mims2, Mink1, Mipep, Mipol1, Mis18a, Misp, Misp3, Mitd1, Mixl1, Mkln1, Mknk1, Mknk2, Mkrn1, Mlec, Mlf1, Mlf2, Mlh1, Mlip, Mlkl, Mllt10,
Mllt11, Mllt6, Mlph, Mlxip, Mlxipl, Mmaa, Mmadhc, Mme, Mmel1, Mmp11, Mmp12, Mmp19, Mmp2, Mmp23, Mmp24, Mmp25, Mmp28, Mmp7, Mmp9, Mmrn2, Mms19, Mnmip1, Moap1, Mob1a, Mob1b,
Mob3a, Mob3c, Mobp, Mocos, Mocs1, Mocs3, Mogat1, Mogs, Mon1b, Morc2a, Morc3, Morn1, Morn2, Morn3, Mov10, Mov10l1, Moxd1, Mpc1, Mpc2, Mpdu1, Mpdz, Mphosph9, Mplkip, Mpnd, Mpo,
Mpp2, Mpp3, Mpped1, Mprip, Mpst, Mpv17, Mpv17l, Mpv17l2, Mpzl1, Mpzl3, Mrap, Mrc2, Mrfap1, Mrgbp, Mri1, Mrm1, Mrm3, Mroh1, Mroh3, Mroh5, Mroh6, Mroh7, Mroh8, Mrpl12, Mrpl14,
Mrpl18, Mrpl19, Mrpl28, Mrpl33, Mrpl37, Mrpl4, Mrpl40, Mrpl44, Mrpl45, Mrpl47, Mrpl48, Mrpl49, Mrps12, Mrps15, Mrps17, Mrps18b, Mrps2, Mrps27, Mrps33, Mrps34, Mrps35, Mrps6, Mrps9, Mrrf, Mrtfa,
Mrto4, Ms4a13, Ms4a15, Ms4a19, Ms4a4b, Ms4a5, Msantd1, Msantd2, Msantd3, Msc, Msh2, Msh3, Msh4, Msh5, Msi1, Msi2, Msl1, Msl2, Msrb3, Msto1, Mt-Cyb, Mt4, Mta1, Mta2, Mta3,
Mtarc1, Mtarc2, Mtch1, Mtcl1, Mtcl2, Mtco1, Mtco2, Mtdh, Mterf3, Mterf4, Mtf1, Mtfmt, Mtfr1l, Mtg1, Mthfd2, Mthfd2l, Mthfr, Mthfsd, Mtif2, Mtln, Mtmr10, Mtmr14, Mtmr2, Mtmr4, Mtmr7,
Mtmr9, Mtnap1, Mtnd1, Mtnd2, Mtnd5, Mtnd6, Mtnr1a, Mtor, Mtrex, Mturn, Mtus1, Mtus2, Mtx1, Muc1, Muc2, Muc5ac, Muc6, Mup5, Mus81, Mustn1, Mutyh, Mvb12b, Mvp, Mxd3, Mxd4,
Mxi1, Mxra8, Myb, Mybbp1a, Mybl2, Mybpc1, Myc, Mycbp, Mycbpap, Mycn, Myd88, Mydgf, Myg1, Myh10, Myh14, Myl10, Myl12a, Myl12b, Myl2, Myl4, Myl9, Mylk2, Mylk3, Mylpf, Mynn,
Myo15a, Myo15b, Myo18a, Myo18b, Myo19, Myo1b, Myo1c, Myo1f, Myo3b, Myo5a, Myo5b, Myo5c, Myo6, Myo7a, Myo7b, Myocd, Mypop, Myrf, Myrip, Mysm1, Myt1, Myt1l, Myzap, Mzb1, N4bp2,
N4bp2l1, N4bp3, Naa11, Naa15, Naa30, Naa35, Naa38, Naa60, Naaa, Nab1, Nab2, Nabp2, Nacc2, Nadk, Nadk2, Nae1, Nagk, Nagpa, Nags, Nampt, Nans, Nap1l1, Napg, Narf, Nat8,
Nat8f1, Nat8l, Nat9, Nav1, Nav2, Nav3, Nbea, Nbeal1, Nbeal2, Nbl1, Nbr1, Ncald, Ncapd2, Ncapg, Ncaph2, Ncbp2as2, Ncdn, Ncf2, Ncf4, Nck1, Nck2, Nckap5l, Nckipsd, Ncln, Ncoa1,
Ncoa2, Ncoa5, Ncoa6, Ncor2, Ncs1, Ncstn, Ndc1, Ndel1, Ndfip1, Ndfip2, Ndor1, Ndrg4, Ndufa10, Ndufa13, Ndufa2, Ndufa3, Ndufa6, Ndufa8, Ndufab1, Ndufaf3, Ndufaf8, Ndufb2, Ndufb8, Ndufc2, Ndufs1,
Ndufs2, Ndufs5, Ndufv1, Ndufv2, Neb, Nebl, Necab2, Necab3, Necap1, Necap2, Nectin1, Nectin2, Nedd4, Nefh, Nek1, Nek2, Nek8, Nelfa, Nelfcd, Nell1, Nemp1, Net1, Neto1, Neu1, Neu2,
Neu4, Neurl2, Neurl3, Neurl4, Neurod2, Nexn, Nf1, Nf2, Nfam1, Nfasc, Nfat5, Nfatc2, Nfatc3, Nfe2l1, Nfe2l2, Nfia, Nfib, Nfic, Nfix, Nfkb1, Nfkb2, Nfkbid, Nfrkb, Nfs1, Nfxl1,
Nfya, Nfyb, Nfyc, Ngb, Ngef, Ngrn, Nhej1, Nherf2, Nhlrc1, Nhlrc3, Niban1, Niban2, Niban3, Nicn1, Ninl, Nip7, Nipa2, Nipal1, Nipal3, Nipal4, Nipbl, Nipsnap1, Nipsnap3a, Nipsnap3b, Nisch,
Nit1, Nkain1, Nkapl, Nkd1, Nkiras1, Nkpd1, Nktr, Nkx1-1, Nkx1-2, Nkx2-2, Nkx2-4, Nle1, Nlgn1, Nlgn2, Nlk, Nln, Nlrc5, Nlrx1, Nmb, Nmd3, Nme1, Nme3, Nme4, Nmi, Nmur2,
Nnat, Nnmt, Noa1, Nob1, Nod1, Nog, Nol11, Nol3, Nol4, Nol4l, Nol9, Nomo1, Nop14, Nop56, Nos1, Nos1ap, Nos2, Nos3, Notch1, Notch4, Nova1, Nox4, Noxa1, Noxo1, Npas2,
Npc1, Npdc1, Npepl1, Npepps, Npffr2, Nphp3, Nphp4, Nphs1, Nphs2, Nploc4, Npm1, Nppc, Npr1, Npr2, Nprl2, Nprl3, Nptn, Nptx1, Nptxr, Npy, Nr1d1, Nr1h2, Nr1h3, Nr1i2, Nr1i3,
Nr2c1, Nr2c2, Nr2e1, Nr2e3, Nr2f2, Nr3c2, Nr4a1, Nr4a2, Nr4a3, Nr5a2, Nradd, Nrbp1, Nrbp2, Nrdc, Nrde2, Nrf1, Nrg3, Nrg4, Nrip1, Nrip3, Nrl, Nrn1, Nrp1, Nrp2, Nrxn2,
Nsa2, Nsd2, Nsd3, Nsf, Nsg1, Nsmaf, Nsmce4a, Nsmf, Nsrp1, Nsun2, Nsun5, Nsun6, Nsun7, Nt5c1a, Nt5c2, Nt5c3b, Nt5e, Nt5m, Ntan1, Ntm, Ntmt1, Ntn1, Ntn3, Ntn4, Ntng2,
Ntrk3, Ntsr1, Nuak1, Nub1, Nubp1, Nubp2, Nubpl, Nucb1, Nucb2, Nucleolin, Nudcd2, Nudt1, Nudt14, Nudt16, Nudt17, Nudt19, Nudt21, Nudt3, Nudt8, Nudt9, Nufip2, Nuggc, Numa1, Nup133, Nup153,
Nup160, Nup188, Nup205, Nup210l, Nup214, Nup35, Nup37, Nup88, Nup93, Nutf2, Nwd1, Nxf1, Nxn, Nxnl1, Nxpe2, Nxpe3, Nxpe5, Nxph2, Nxph4, Nyap1, Nynrin, Oas1e, Oas1f, Oas2, Oasl1,
Oaz1, Obp2b, Obscn, Obsl1, Ocm, Odad1, Odf2, Odr4, Ogdh, Ogfod1, Ogfod2, Ogfr, Oit3, Ola1, Olfm1, Omp, Onecut2, Opa3, Oplah, Oprd1, Optn, Or10ad1, Or10ak11, Or10ak16, Or10ak7,
Or10al5, Or10g3, Or10v9, Or11m3, Or13c25, Or13c7, Or13c7d, Or13j1, Or13p5, Or13p8, Or1ad6, Or1b1, Or2a14, Or2aj5, Or2o1, Or2t43, Or2v2, Or2y11, Or2y6, Or3a4, Or4c119, Or4d1, Or4d2, Or4d2b, Or4k40,
Or51l14, Or52b1, Or52n4, Or52s6, Or5af2, Or5m13, Or5m3b, Or5p62, Or6b13, Or6b2, Or6b6, Or6c38, Or6d12, Or6f2, Or8b12i, Or8b36, Or8s10, Or8s2, Or8s5, Or9e1, Or9k2, Orai1, Orc3, Orc5, Orm2,
Ormdl1, Ormdl3, Osbp2, Osbpl1a, Osbpl3, Osbpl5, Osbpl7, Osbpl9, Oser1, Osgin2, Osmr, Osr2, Ostc, Ostm1, Otog, Otop2, Otop3, Otor, Otp, Otub1, Otub2, Otud4, Otud5, Otud6a, Otud7a,
Otud7b, Otulinl, Otx1, Ovca2, Ovol1, Oxct1, Oxct2a, Oxld1, Oxr1, Oxsr1, Oxtr, P2rx1, P2rx4, P2rx7, P2ry6, P3h1, P3h2, P3h3, P3h4, P3r3urf, P4ha2, P4ha3, P4hb, P4htm, Pa2g4,
Pabpc1, Pabpc2, Pabpn1, Pacc1, Pacrgl, Pacs2, Pacsin1, Padi2, Padi3, Padi4, Paf1, Pafah1b1, Pafah1b3, Pafah2, Pag1, Pagr1a, Paics, Paip1, Paip2, Pak4, Pak6, Pakap, Palb2, Palld, Palm3,
Pals2, Pam, Pam16, Pan3, Pank1, Pank4, Panx1, Panx2, Papola, Papolb, Papolg, Papss1, Paqr3, Paqr4, Paqr5, Paqr6, Paqr7, Pard3, Parg, Park7, Parp11, Parp12, Parp3, Parp9, Parva,
Pask, Pate14, Patj, Patl2, Patz1, Pax2, Pax3, Pax5, Pax7, Pax9, Paxbp1, Paxip1, Paxx, Pbld1, Pbld2, Pbrm1, Pbx1, Pbx2, Pbx3, Pcbp3, Pcbp4, Pcca, Pcdh1, Pcdh7, Pcdh9,
Pcdha1, Pcdha11, Pcdha4b, Pcdhga6, Pced1a, Pcgf1, Pcgf5, Pcgf6, Pcid2, Pcif1, Pcmt1, Pcmtd1, Pcnx2, Pcnx3, Pcnx4, Pcolce, Pcp4l1, Pcsk4, Pcsk5, Pcsk6, Pcsk7, Pcyt1a, Pcyt2, Pdcd10, Pdcd11,
Pdcd2, Pdcd2l, Pdcd5, Pdcl2, Pde10a, Pde11a, Pde1b, Pde4a, Pde4b, Pde4c, Pde4d, Pde4dip, Pde5a, Pde7a, Pde8a, Pde8b, Pde9a, Pdgfa, Pdgfc, Pdgfd, Pdgfra, Pdia3, Pdia5, Pdik1l, Pdk1,
Pdk2, Pdlim2, Pdlim7, Pdp1, Pdpk1, Pds5a, Pdss1, Pdss2, Pdxdc1, Pdxp, Pdyn, Pdzd2, Pdzd7, Pdzd8, Pdzk1ip1, Pdzph1, Pdzrn3, Pea15a, Pecam1, Peds1, Peg10, Peli1, Peli2, Peli3, Pemt,
Per3, Perp, Pet117, Pex10, Pex11a, Pex13, Pex19, Pex5, Pex5l, Pex7, Pfas, Pfdn4, Pfkfb2, Pfkfb3, Pfkfb4, Pfkp, Pfn2, Pfn4, Pgam5, Pgap1, Pgap2, Pgap3, Pgap4, Pgap6, Pgbd1,
Pgbd5, Pgk1, Pgm2, Pgp, Pgpep1l, Pgr, Pgs1, Phactr1, Phactr2, Phactr3, Phax, Phb2, Phc2, Phc3, Pheta2, Phf1, Phf12, Phf13, Phf14, Phf19, Phf20, Phf21a, Phf23, Phf24, Phf3,
Phf7, Phip, Phkb, Phlda1, Phlda3, Phldb1, Phldb2, Phldb3, Phlpp2, Phospho1, Phospho2, Phpt1, Phrf1, Phtf1, Phtf2, Phxr2, Phxr4, Phyhip, Phyhipl, Phykpl, Pi16, Pi4k2b, Pi4ka, Pi4kb, Pianp,
Pias2, Pias4, Pibf1, Picalm, Pick1, Pid1, Pierce2, Piezo1, Piezo2, Pigb, Pigf, Pigl, Pign, Pigp, Pigq, Pigr, Pigt, Pigu, Pigv, Pigw, Pigz, Pih1d1, Pih1d2, Pik3c2a, Pik3c3,
Pik3ca, Pik3cb, Pik3cd, Pik3ip1, Pik3r1, Pik3r2, Pik3r3, Pik3r4, Pik3r5, Pik3r6, Pilrb2, Pim3, Pimreg, Pinx1, Pip4k2a, Pip4k2b, Pip5kl1, Pisd, Pithd1, Pitpna, Pitpnm1, Pitpnm2, Pitx1, Pitx2, Pitx3,
Piwil1, Pjvk, Pkd1, Pkd1l1, Pkd1l2, Pkdrej, Pkhd1l1, Pkia, Pkib, Pkig, Pkmyt1, Pkn1, Pkn2, Pkp3, Pkp4, Pla1a, Pla2g12b, Pla2g2c, Pla2g2f, Pla2g3, Pla2g4b, Pla2g5, Pla2g6, Pla2r1, Plaat1,
Plac1, Plag1, Plagl2, Plb1, Plbd2, Plcb1, Plcb2, Plcb4, Plcd1, Plcd4, Plce1, Plcg1, Plcg2, Plch2, Plcl1, Plcl2, Pld2, Plec, Plek, Plek2, Plekha1, Plekha2, Plekha4, Plekha5, Plekhb2,
Plekhd1, Plekhf1, Plekhf2, Plekhg1, Plekhg3, Plekhg4, Plekhg5, Plekhh2, Plekhh3, Plekhj1, Plekhm2, Plekhm3, Plekho1, Plgrkt, Plin3, Plin5, Plk2, Plk3, Plk5, Plod1, Plp2, Plpbp, Plpp1, Plpp2, Plpp4,
Plpp5, Plpp7, Plppr1, Plppr3, Pls1, Plscr3, Plxdc1, Plxdc2, Plxna1, Plxna2, Plxna3, Plxnb2, Plxnc1, Plxnd1, Pm20d2, Pmaip1, Pmm2, Pmp22, Pmpcb, Pms1, Pms2, Pnisr, Pnlip, Pnliprp1, Pnliprp2,
Pnma1, Pnma2, Pnma8b, Pnmt, Pnn, Pno1, Pnpla1, Pnpla2, Pnpla7, Pnpo, Pnpt1, Pnrc1, Pnrc2, Poc1b, Podn, Podxl, Podxl2, Pofut1, Poglut1, Pogz, Pold1, Poldip3, Pole, Polg, Polg2,
Polh, Poli, Polk, Polm, Polq, Polr1c, Polr1f, Polr1g, Polr2b, Polr2h, Polr2i, Polr3b, Polr3c, Polr3g, Polr3gl, Polr3k, Pom121l12, Pomc, Pomgnt1, Pomp, Pon2, Pon3, Pop5, Popdc1, Por,
Pou1f1, Pou4f1, Pou4f3, Pou6f1, Pou6f2, Pp2d1, Ppa2, Ppara, Ppard, Ppargc1a, Ppargc1b, Ppat, Ppbp, Ppdpf, Ppfia1, Ppfia3, Ppfia4, Ppfibp2, Pphln1, Ppic, Ppid, Ppie, Ppig, Ppih, Ppil4,
Ppip5k1, Ppip5k2, Ppl, Ppm1a, Ppm1d, Ppm1e, Ppm1g, Ppm1h, Ppm1j, Ppm1l, Ppm1m, Ppp1cc, Ppp1r12a, Ppp1r12b, Ppp1r12c, Ppp1r13l, Ppp1r14a, Ppp1r14b, Ppp1r14d, Ppp1r16a, Ppp1r16b, Ppp1r1a, Ppp1r1b, Ppp1r2, Ppp1r21,
Ppp1r26, Ppp1r35, Ppp1r3c, Ppp1r3e, Ppp1r3g, Ppp1r42, Ppp1r7, Ppp1r9b, Ppp2ca, Ppp2r2d, Ppp2r3a, Ppp2r3d, Ppp2r5b, Ppp2r5e, Ppp3ca, Ppp3cb, Ppp3cc, Ppp3r2, Ppp4r1, Ppp4r2, Ppp4r3b, Ppp5c, Pprc1, Ppt2, Pradc1,
Prb1a, Prc1, Prcd, Prdm10, Prdm12, Prdm15, Prdm16, Prdm2, Prdm5, Prdm6, Prdm8, Prdm9, Prdx5, Prdx6, Preb, Prelid2, Prelid3a, Prep, Prex1, Prf1, Prg2, Prickle2, Prickle3, Prickle4, Prim1,
Prim2, Prima1, Primpol, Prkaa1, Prkaa2, Prkab1, Prkaca, Prkacb, Prkag2, Prkag3, Prkar1a, Prkar1b, Prkar2a, Prkar2b, Prkca, Prkcb, Prkcd, Prkch, Prkci, Prkcz, Prkd2, Prkdc, Prkg1, Prl3c1, Prlr,
Prmt3, Prmt7, Prn, Prnd, Prnp, Prob1, Proca1, Prodh, Prodh2, Prok1, Prokr1, Prom2, Proser3, Prox1, Prox2, Proz, Prpf19, Prpf3, Prpf40a, Prpf40b, Prpf6, Prph2, Prpsap1, Prpsap2, Prr12,
Prr14, Prr14l, Prr15l, Prr18, Prr22, Prr23a1, Prr23a4, Prr29, Prr3, Prr5l, Prrc2b, Prrc2c, Prrg4, Prrt1, Prrt2, Prrt3, Prrx2, Prss16, Prss21, Prss23, Prss33, Prss36, Prss38, Prss39, Prss41
